Disease: Opitz GBBB syndrome
Species: Drosophila melanogaster
Database: Alliance of Genome Resources disease annotations
Description: A syndrome that is a congenital midline malformation syndrome that is characterized by hypertelorism, hypospadias, cleft lip/palate, laryngotracheoesophageal abnormalities, imperforate anus, developmental delay, and cardiac defects and that has material basis in mutation in the MID1 gene on chromosome Xp22.
Identifier: DOID:0080697
Synonyms: BBBG1; GBBB1; GBBB syndrome; hypertelorism-hypospadias sydrome; hypertelorism with esophageal abnormalities and hypospadias; hypertelorism with esophageal abnormality and hypospadias
Parent terms: is a X-linked recessive disease; is a hypospadias; is a cleft palate; is a Hypertelorism; is a Telecanthus
Evidence codes: IEA electronic annotation

Associated genes (1):
- Trim9 (Tripartite motif containing 9): implicated via orthology, IEA based on madd-2 (Cel)
